Organism: Homo sapiens
Source: Harmonizome dataset DisGeNET Gene-Phenotype Associations
Set type: phenotype
Association: gene-phenotype associations curated from genetic association studies
Measurement: genetic association by data aggregation from genome-wide association and other genetic association studies

Genes (15):
- ACVRL1 (activin A receptor like type 1)
- APC (APC regulator of Wnt signaling pathway)
- ATRX (ATRX chromatin remodeler)
- BMPR1A (bone morphogenetic protein receptor type 1A)
- CD109 (CD109 molecule)
- DAXX (death domain associated protein)
- ENG (endoglin)
- GP1BA (glycoprotein Ib platelet subunit alpha)
- GP1BB (glycoprotein Ib platelet subunit beta)
- ITGA2 (integrin subunit alpha 2)
- ITGA2B (integrin subunit alpha 2b)
- ITGB3 (integrin subunit beta 3)
- KIF23 (kinesin family member 23)
- PTEN (phosphatase and tensin homolog)
- WAS (WASP actin nucleation promoting factor)

Set: Melena
The passage of blackish, tarry feces associated with gastrointestinal hemorrhage. Melena occurs if the blood remains in the colon long enough for it to be broken down by colonic bacteria. One degradation product, hematin, imbues the stool with a blackish color. Thus, melena generally occurs with bleeding from the upper gastrointestinal tract (e.g., sotmach ulcers or duodenal ulcers), since the blood usually remains in the gut for a longer period of time than with lower gastrointestinal bleeding. (Human Phenotype Ontology, HP_0002249)
Link: https://www.disgenet.org/browser/0/1/0/C0025222
